Phenotype: loss of viability following cellular response to 4-nitroquinoline N-oxide
Species: Schizosaccharomyces pombe
Database: PomBase single-locus phenotype annotations
Description: A cell population phenotype in which a smaller than normal proportion of cells in the population remains viable after exposure to 4-nitroquinoline N-oxide.
Identifier: FYPO:0006902
Synonyms: decreased viability following cellular response to 4-nitroquinoline N-oxide; loss of cell population viability following cellular response to 4-nitroquinoline N-oxide; loss of viability following 4-NQO exposure; loss of viability following cellular response to 4-NQO
Parent terms: is a abnormal phenotype; is a cell population viability

Genes whose perturbation gives this phenotype (1):
- ell1 (RNA polymerase II transcription elongation factor Ell1): ell1delta (deletion, cell growth assay) PMID:29043956
